# kainic acid

Organism: Homo sapiens
Source: DSigDB
Evidence: PubChem bioassay activity

Targets (4):
- ALDH1A1 (aldehyde dehydrogenase 1 family member A1): Potency 19.9526 uM
- HPGD (15-hydroxyprostaglandin dehydrogenase): Potency 15.8489 uM
- TDP1 (tyrosyl-DNA phosphodiesterase 1): Potency 21.136 uM
- KAT2A (lysine acetyltransferase 2A): Potency 31.6228 uM
